Factor: Phc1 (polyhomeotic 1)
Species: Mus musculus
Database: ChIP-Atlas target genes
Method: ChIP-seq peaks within 1 kb of the transcription start site, averaged over public experiments; at most 1,000 genes are listed

Genes ranked by mean peak score (1000):
H2-T7, Tlx2, Aldh1a2, Plxnd1, Sspn, Nfix, Oasl1, H2-Q9, H2-Q7, Nr5a1, 2810459M11Rik, Sowaha, Pax7, Foxe3, Prdm6, Cdk5r2, Adra1d, H2-Q8, H2-Q6, Foxl1, Neurod2, Nfia, Kcnk9, Nkx2-4, Alx3,
C1ql2, Gm13889, Pgk1, Foxi3, Gsg1l, Tmem163, Foxd2, Hoxd13, Irf2, Trank1, Ikzf3, Ca7, Ihh, Npr1, Lhx2, Dsp, Begain, Cabp7, Bhlhe23, Sgk3, Bmp6, Coch, Npas2, Dlk1, Kcnk2,
Tlcd4, Ptger3, Gsc, Tal1, Alx4, Fam43b, Map3k21, Emilin3, Ptf1a, Cdh22, Efhd1, Gbx1, Sgpp2, Alkal2, Maf, Tcf24, Klf14, Shisa6, Rasd2, Grm4, Tfap2b, Twist1, Trp73, Alx1, Gpr88,
Kcnd3, Kcnk13, Rasgrf1, Cacna1c, Kcnk12, Eya4, Fgf8, Dpf3, Sgcz, Disc1, Slc9a2, Smim32, Gpr25, Foxe1, Dmrt2, Ltbp2, Igfbp5, Cxcr4, Nbl1, Plxna4, Hs3st3a1, Cyp1b1, Sp8, Bean1, Ankrd34b,
Mdga2, Sel1l3, Tafa2, Pcsk5, D430041D05Rik, Adamts2, Rtn4rl1, Bnc1, Pkp1, Sertad4, Fstl4, Crybg1, Adrb1, Fgf16, Adgra2, Tbx2, Fli1, Tox2, Ankrd63, Hs6st3, Rnf228, Gm266, Foxd1, Fbll1, Esrrg,
Obscn, Tfap2e, Spon1, Shisa9, Gsx2, Syt6, Hoxd9, Ltk, Sox9, Shisa3, Foxc2, Prrx1, Rbfox3, Hspa1b, H2-Q10, Tlx3, Col19a1, Gata5, Efcc1, Fignl2, Tmem74b, Mafa, Twist2, Tnxb, Lhx8,
Hoxa4, Nr2e1, 1110032F04Rik, Wnt5b, Pdgfra, Egr4, Nell1, Tdrd6, Dmrt3, Dlgap2, Maml3, Sox18, Klhdc8a, Tbx21, Lrrc38, BC034090, Nos1ap, Snx25, Tmem178, Cgas, Wnt7a, Rassf10, Ildr2, Exoc2, Cbfa2t3,
Pde8a, Ptprt, Cebpa, Rbm46, Hoxa13, Csmd1, Avpr1a, Trhde, Foxd4, Fat4, Prok2, Wnt6, Zar1, Doc2b, St8sia6, Trim2, Prss12, Lats2, Pitpnm3, Tmem200b, Gabbr2, Fgf12, Eomes, Nwd2, Fam78b,
Eya2, Kif26b, Sidt1, Dio3, Cnih3, Dtna, Neurog1, Ngef, Lrrc75b, Kcnq5, Zic1, Fgfr3, Prkg2, Megf11, Erbb4, Lox, Ecel1, Chst2, Oxtr, Ier5, Kl, Sdk2, Cxcl12, Slc24a4, Pxdc1,
Syt2, Anks1b, Peg12, Ptpru, Gad1, Snap91, Isl2, Hspa1l, Hspa1a, Tlx1, Npr3, Ankrd33b, Htra1, Gm3739, Grid1, Esrrb, Slc6a20a, Gad2, Hoxd1, Zfp469, Gm3752, Flt1, Zbtb16, Ak5, Rarres1,
Hoxa11, Emx1, Tmem132e, Kcna1, Ajap1, Insm2, Ercc2, Cdx2, Tgfbr3, Lrrfip1, Dock10, Cacnb4, Amer2, Rprml, Inafm2, Mfsd2a, Znrf4, Barx2, Zeb2, Htra4, Zfp703, Sypl2, Ank1, Rax, Grb10,
Hand2, Slc26a4, Lrrc10b, Tbx18, Grm6, Adcy8, Tbc1d30, Reln, Lrrc7, Dmbx1, Dchs1, Atoh8, Pabpc1l2b, Mroh5, Cpne7, Astn2, Lingo1, Hs3st2, Vav3, Rbm20, Lingo2, Fbn2, Crhr1, Palb2, Kbtbd11,
Dctn5, Caln1, Onecut3, Npbwr1, Bhlhe22, Rassf5, Shox2, Pdzrn3, Nptx1, Tmem271rt, Dll4, Gm10710, Dchs2, Shisal1, Atp8b1, Prdm14, Npy, Col4a2, Col4a1, Kctd8, Rnf150, Pknox2, Slc25a21, Spag6, Ptch1,
Foxq1, Ghsr, Tll1, Zmiz1, Cdkn1c, Frzb, Arhgef26, Rrs1, Nog, Ascl1, Gnal, Tmem229b, Fgf5, C1ql3, Hspa2, Wnt2b, She, Slc30a3, Plk5, Ovol1, Kcna3, Slc35f3, Foxp1, Jph1, Cacna1g,
Gfra2, Emilin2, Nkx2-9, Bmp3, Adamtsl3, Ebf1, Kctd12, Fhdc1, Gabra5, Adra2a, Nptxr, H2-K1, Grhl2, Scube1, Cited1, Pabpc1l2a, Slc8a3, Scn5a, En1, Slc35d3, Ffar4, H2-T13, Myrip, Zfp804a, Klhl29,
Pfdn4, Igfbpl1, Cyp24a1, Hnf1b, Fam163a, Rflnb, Jakmip3, Hoxc12, Nsg1, Dgat2, Hoxc8, Podxl, Elfn1, Nhsl2, Ralyl, Zfpm2, Mixl1, Dach1, Cldn23, Tril, Stk39, Tafa5, Slc7a2, Fibcd1, Prr18,
Lhx9, Phlpp1, Fam181b, Ntn4, Rnf217, Ly6h, Erfl, Cdkn2c, Mmp15, Igf2, Sox7, En2, Stk32c, Oprd1, Syne2, Wnt4, Hoxc11, Nell2, Tmem132b, Shisa8, Olig1, Rasl10a, Ppp1r3d, Kcnj4, Fut4,
Fam217b, Ntng1, Nes, Pou4f3, Lypd6b, Agap2, Gfra4, Slc45a3, Pth1r, Vstm2b, Nrp1, Sox13, Man1c1, Hcn4, Baz1a, Ntn1, Nefm, Slc60a1, Rhbdl3, Cachd1, Ppp1r1b, Npas3, Adra2c, Nefl, Dusp26,
Lmx1a, Grid2, Gm3500, Fst, Chrm3, Wt1, Tmem132d, Tacstd2, Sstr1, Adcy5, Pou4f2, Kcnq4, Neto1, Hoxb6, Nrxn1, Adamts5, Sox6, Bhlha9, B3gat2, Ndnf, Kcnc2, Cryba2, Grem1, Wnt9b, Colgalt2,
Col27a1, Pcdhac2, Pax1, Paqr9, Fgf2, Wnt11, Trio, Syt12, H2-Q1, Gpr45, Msx3, Foxf2, Onecut1, Sntb1, Wnk2, Irx4, Gp1bb, C1ql1, Zdbf2, Nr2f1, Kcng3, Foxl2, Fev, Hoxc13, Adamts18,
Hoxd11, Gjb2, Slco3a1, Inhbb, Hoxd3, Pkdcc, Nkd1, Plcl1, Dlx3, Ssbp2, Tbc1d9, Bmi1, Bcan, Mdga1, Adgrg6, Hmx3, Kcnq2, Cdh8, Fgf13, Col12a1, Slc18a3, Mcidas, Kcnf1, Ascl2, Mnx1,
Rab20, Bmp2, Aqp5, Sez6l, Pak6, Kcnma1, Sim2, Gcnt4, Bmp1, Mfhas1, Hes5, Ptprm, Ube2ql1, Kcna2, Pde10a, Garem2, 3110082J24Rik, Slc4a4, Irx1, Kdm8, Ikzf1, Runx2, Hoxa10, Glis3, Vax1,
Vsx1, Tbc1d1, Plxnc1, Pappa, Cnr1, Lmo2, Prkch, Cacna2d3, Tpbgl, Gpr50, Barhl2, Adra2b, T, Gpr176, Fgf3, Nalf1, Sstr4, Osmr, Hlx, Grin2c, Homer2, Syndig1, Ca10, Dgki, Olig3,
Insm1, Tbr1, Kcng2, H2-L, H2-D1, Slc1a2, Sgpp1, Ppm1l, Klrg2, Ror1, Gm2237, Gdf6, Ryr2, Npas1, Irf5, Svep1, Slc6a17, Cacna1i, Tmem150c, Ppp1r9b, Irx3, Gdnf, Irx6, Hs3st4, Ret,
Nr2f2, Pde3b, Itpka, Lonrf2, Foxf1, Fbn1, Ephb1, Six2, Kcna6, Entrep2, Fam20c, Sfrp5, Grin3a, Egr2, Gsc2, Zbtb10, Gsx1, Wnt3a, Chsy3, Nrn1, Cpeb1, Rbm24, Nfatc1, Lmo1, Nlgn1,
Trpc3, Lrfn5, Kdr, Drd5, Rgs10, Dact1, Vsx2, Slc6a2, Lhx6, Frem2, C2cd4d, Spata18, Pard3b, Acvr1c, Ctif, Atp6v1c2, Epha5, Elfn2, Pparg, Nrg2, Galnt16, Prr35, Rgs6, Pdzrn4, Tnfsf11,
Runx3, Col26a1, Lypd1, Slc22a23, Bcl2, Kirrel3, Chst1, Nkx1-1, Gm13285, Trabd2b, Scn4b, Prmt8, Prex2, Ebf4, Cyp26a1, Emx2, Celsr2, Sema7a, Vopp1, St6gal2, Nrg3, Dok6, Adgrb2, Fmnl1, Kcnc4,
Rfx6, Dnaja4, Cacna1h, Sh3rf3, Efnb2, Gpr27, Mal, Tox3, Adora1, Adgrl3, Rgs7bp, Nat8l, Kif1a, Abtb3, Tmbim4, Chn2, Acot5, Runx1t1, Cdh13, Hmx1, H2-Q2, Rnf152, Piezo2, Hs3st3b1, Hhipl1,
Lhx4, Dlx2, Sorcs3, Sez6, Epb41l3, Pde3a, Hrk, Crlf1, Ndrg4, Cys1, Rspo1, Galnt17, Pcgf5, P3h2, Cdk14, Cacna2d2, Nos2, Cpne2, Sobp, Pax3, Kcnj12, Isl1, Cdc50b, Abhd15, 4933428G20Rik,
Otop1, Slc44a5, Kbtbd13, Cbln2, Plppr5, Hecw2, Arl4c, Stac2, Onecut2, Efna5, Cox19, Trim47, Tmem229a, Camk2b, Pou3f1, Sos2, Hmga2, Dtx4, Popdc3, Rtn4r, Mfsd6, Htr7, Hoxd8, Gucy2e, Tmem200a,
Prtg, Ntrk1, Prickle1, Creb5, Adamts8, 2510009E07Rik, Nppc, Ccdc194, Sox10, Thpo, Lhfpl3, Larp1b, Chrd, Sfmbt2, Fam78a, Penk, Zbtb42, Adam12, Trib2, Ovol2, Foxb1, Dipk1c, Misp3, Hivep2, Phf24,
Gm3264, Zbtb7c, St8sia2, Apba2, Samd5, Dlx6, Phactr2, Mark1, Ppp1r3g, Cdh4, Asic2, Meioc, Fezf1, Bicc1, Opcml, Cacng4, Smim43, Kcnk4, Galnt7, Cadps, Aldh1a3, Smarcd3, Atxn1, Wnt7b, Tmod1,
Rspo2, Six1, Dbndd2, Gab1, Fras1, Evx2, Scarf2, Syt16, Gnai1, Pou3f2, Dll1, Tmeff2, Cables1, Nol4, Igdcc3, Pax6, Tfap2c, Stox2, Ccser1, Col14a1, Tfap2a, P2ry1, Gab2, Syn2, Slc32a1,
Vash2, Dpysl4, Crmp1, 1700001O22Rik, Usp25, Myo5b, Arg2, Grin2a, Unc5a, Tbc1d4, Itpripl2, Gm13290, Gm13289, Egr3, Dlx5, Ntrk2, Otx1, Id4, Clmp, Ppm1e, Gcgr, Gxylt2, Fam89a, Crtc3, Thsd7b,
Flt3, Sall3, Kcnk10, Adcy1, Slit1, Rab31, Neurog2, Hoxc5, Cited4, Osbpl6, Msx2, Grm8, Mapt, Htr5b, Kcng1, Dscam, Aff3, Ubash3b, Spock1, Pag1, Hdgfl3, Cdc20b, Ambra1, Ttc9, Rasef,
Ptx3, Adamts1, Zic4, Fzd1, Vamp4, Unc5c, Rap1gap2, Sdk1, Nacc2, Abcg4, Shb, Ppp2r2c, Kctd1, Slc10a4, Hoxb8, Galnt12, Mafb, Bmper, Zfp800, Hoxb1, Gipc3, Trim62, Nkx6-1, Six6, Nrg1,
Sdc3, Rasgef1a, Gja3, Rai2, Pitx2, Grm7, Zdhhc14, Slc6a11, H60b, Cdh11, Rgs9bp, Wnt10b, Slc30a10, Galnt3, Gm3667, Camk2n1, Sowahb, Map6, Hes2, Marchf3, Limch1, Slc7a10, Jph3, Gm13287, Thrb,
Gng4, Cadps2, Unc5d, Ripor2, Fat3, Cpeb2, Wnt5a, Rgma, Heg1, H2-T11-ps, Mtcl2, Prrx2, Oxct2b, Hoxb4, Sim1, Jdp2, Clcf1, Ucn, Trim67, Mypop, Irx5, Zfhx4, Chd3, Pdlim2, Cd83,
Wrap73, Drgx, Mn1, Fgf15, Sfrp1, Gm13279, Gm13278, Snph, Evx1, Robo3, Rin3, Gpc6, Tmem121b, Slit3, Tmtc1, Flnc, Nxph1, Helt, Brsk2, Kcns3, Ajm1, Stxbp6, Lin7a, Hr, Egflam,
Olig2, Hopx, Epha8, Cdx1, Podn, Fam174b, Cacnb2, Tent5c, Macroh2a2, Tmem135, Fzd4, Flt4, Bmp7, Gas1, Cracdl, Tfap2d, Sytl2, Satb2, Prkg1, Foxo6, Zfp385b, Elmo1, Cnnm1, Lemd1, Phox2b
